rectal adenocarcinoma cell
Homo sapiens, Harmonizome dataset TISSUES Text-mining Tissue Protein Expression Evidence Scores

Set type: tissue
Association: protein-tissue associations from automated text-mining of biomedical literature
Measurement: association by text-mining

Genes (13):
- MT1F (metallothionein 1F)
- MT1X (metallothionein 1X)
- PIP (prolactin induced protein)
- MCM3 (minichromosome maintenance complex component 3)
- KRT20 (keratin 20)
- KRT7 (keratin 7)
- KRT8 (keratin 8)
- TNNI3 (troponin I3, cardiac type)
- FN1 (fibronectin 1)
- VIP (vasoactive intestinal peptide)
- ANXA5 (annexin A5)
- CDH1 (cadherin 1)
- AR (androgen receptor)
